Compound: IPILIMUMAB
Species: Homo sapiens
Database: DGIdb

Targets (19):
- ALK (ALK receptor tyrosine kinase): JAX-CKB, PharmGKB
- TP53 (tumor protein p53): JAX-CKB
- MSH6 (mutS homolog 6): JAX-CKB
- NRAS (NRAS proto-oncogene, GTPase): CIViC
- PTEN (phosphatase and tensin homolog): JAX-CKB
- CTLA4 (cytotoxic T-lymphocyte associated protein 4): antibody, immunotherapy, inhibitor; CancerCommons, ChEMBL, ClearityFoundationClinicalTrial, GuideToPharmacology, MyCancerGenome, PharmGKB, TALC, TTD, TdgClinicalTrial
- HLA-A (major histocompatibility complex, class I, A): FDA, PharmGKB
- PMS2 (PMS1 homolog 2, mismatch repair system component): JAX-CKB
- PBRM1 (polybromo 1): CIViC, JAX-CKB
- EGFR (epidermal growth factor receptor): PharmGKB
- MLH1 (mutL homolog 1): JAX-CKB
- POLE (DNA polymerase epsilon, catalytic subunit): JAX-CKB
- MDM2 (MDM2 proto-oncogene): CIViC
- BRAF (B-Raf proto-oncogene, serine/threonine kinase): JAX-CKB
- ATM (ATM serine/threonine kinase): JAX-CKB
- CD274 (CD274 molecule): JAX-CKB, PharmGKB
- POLD1 (DNA polymerase delta 1, catalytic subunit): JAX-CKB
- MSH2 (mutS homolog 2): JAX-CKB
- B2M (beta-2-microglobulin): JAX-CKB
